# chromosome aberrations

Organism: Homo sapiens
Source: Harmonizome dataset GAD Gene-Disease Associations
Set type: disease
Association: gene-disease associations curated from genetic association studies
Measurement: genetic association by data aggregation from genome-wide association and other genetic association studies

Genes (16):
- BDNF (brain derived neurotrophic factor)
- COMT (catechol-O-methyltransferase)
- CYP1A1 (cytochrome P450 family 1 subfamily A member 1)
- CYP2D6 (cytochrome P450 family 2 subfamily D member 6 (gene/pseudogene))
- CYP2E1 (cytochrome P450 family 2 subfamily E member 1)
- ERCC2 (ERCC excision repair 2, TFIIH core complex helicase subunit)
- GHRHR (growth hormone releasing hormone receptor)
- GSTM1 (glutathione S-transferase mu 1)
- GSTP1 (glutathione S-transferase pi 1)
- GSTT1 (glutathione S-transferase theta 1)
- MTHFR (methylenetetrahydrofolate reductase)
- NAT2 (N-acetyltransferase 2)
- XPA (XPA, DNA damage recognition and repair factor)
- XPC (XPC complex subunit, DNA damage recognition and repair factor)
- XRCC1 (X-ray repair cross complementing 1)
- XRCC3 (X-ray repair cross complementing 3)
